Organism: Mus musculus
Source: Mouse Genome Informatics, Mammalian Phenotype annotations of single-gene genotypes

Genes whose perturbation gives this phenotype (1):
- Tbx3 (T-box 3): Tbx3<tm2.1Moon>/Tbx3<tm2.1Moon> PMID:22203979

Phenotype: absent PR interval
absence of the ECG segment representing the length of time between the beginning of atrial depolarization and the beginning of ventricular depolarization, measured by the interval from the beginning of the P wave to the beginning of the QRS complex
Identifier: MP:0010512
Parent terms: is a abnormal PR interval
